Compound: carbamazepine
Species: Homo sapiens
Database: DSigDB
Evidence: ChEMBL activity

Targets (5):
- CYP1A2 (cytochrome P450 family 1 subfamily A member 2)
- CYP2C19 (cytochrome P450 family 2 subfamily C member 19)
- CYP2C9 (cytochrome P450 family 2 subfamily C member 9)
- CYP2D6 (cytochrome P450 family 2 subfamily D member 6 (gene/pseudogene))
- CYP3A4 (cytochrome P450 family 3 subfamily A member 4)
